# GABRA5 IDG ionchannel ARCHS4 coexpression

Organism: Homo sapiens
Source: Enrichr library ARCHS4 IDG Coexp
Set type: genes whose expression correlates most with the named gene across public RNA-seq samples
Resource: http://amp.pharm.mssm.edu/archs4

Genes (299):
CALY KCTD16 SOHLH1 SYN2 ATP1A3 PRRT1 DLG2 PRRT2 TMEM215 TMEM130 PSD PDZD4 GABBR2 SYNGR3 NAPB SCN2A MRTFB NCS1 KCNK1 ADAM11 SLC12A5 SNRPN OPCML TMEM178A RAB3A
ARPP19 HPCA ATP1B1 SULT4A1 SNPH SLC22A17 MICU3 SPARCL1 RTN1 CHST1 TTBK1 HPCAL4 BRSK1 LONRF2 SLC25A23 NTRK3 DIRAS2 LRTM2 B4GAT1 STXBP1 DKK3 NMNAT2 KCNA1 GDI1 KCNS2
ST8SIA3 GPR158 SLC6A7 SMIM10L2A GRIN1 TSPAN7 CAMK2A KCNC2 MAP1A VXN ASTN1 DNAJC6 CLSTN3 GABRB3 GABBR1 KCNC1 CNTN1 STX1B MDH1 SYT1 CABP1 SHISA7 DCLK1 MYRIP TPPP
RBFOX1 RAPGEF4 SPTBN4 CAMK2B UNC13A PLCB1 BRINP1 NCDN CADM3 NPTXR ZNF365 GRM5 RAB6B NRGN OLFM1 TMEM151B CEND1 PTER TCEAL6 HS6ST3 NDFIP1 SCAMP5 SH3GL2 CADM2 SYNGR1
IDS CA11 ANK2 FAIM2 GRIA2 SLC17A7 PDE2A CACNG3 ANKS1B MAPT JPH3 PRKCZ PRKCG GRIN2A SERPINI1 GABRA1 DIRAS1 YWHAH RTN3 ASPNAT SLC8A2 NECAB1 C1QL3 IQSEC3 FRRS1L
SYNJ1 NYAP1 KCNQ2 KCNA2 CPNE6 ATP2B2 SMIM43 APBB1 MAPRE3 RASGRF2 BMERB1 ADGRB2 PCLO ANO3 PDXP FAM163B SLC24A2 ATP6V1G2 PHYHIP ARHGEF4 FAM131B JPH4 PNMA3 KCNT1 TMEM59L
SCN8A VAMP2 ADCY1 SLC4A10 TUBB4A CHD5 SV2B LYNX1 GABRA4 KNDC1 CLSTN1 SHC3 RPH3A KCNH1 SYN1 AK5 LINGO1 PPP3R1 KIAA0513 PNMA8B PREPL KIAA1549L VSNL1 PNMA2 NRN1
MYO5A PPP2R2C PGBD5 CCK PEBP1 ARNT2 RIMS4 SLC1A2 DLGAP1 MAPK8IP1 RP5-1187M17.10 FRMPD4 PHF24 CHRM1 SYT11 ANKRD24 GALNT17 GABARAPL1 DOCK3 KCNH3 CDK5R2 CALN1 KIF3C CAMKV APLP1
HSPA12A DGKB DNM1 B3GAT1 HTR5A BSN TMEM151A SEPTIN5 CPLX1 EPB41L1 PACSIN1 CAMK2N1 RCAN2 TMOD2 KCNS1 AGAP2 CALM1 KCNJ4 RAP1GAP RIMS3 CTXN3 CLCN4 ARHGDIG GABRG2 DRP2
STXBP5L ATP2B3 ADAM22 MT3 DDN CRYM CLIP3 LY6H KCNJ9 GAS7 WASF1 SLC9A6 ADAM23 LGI3 PRKCE YWHAG C11orf87 CPLX2 GNAO1 SLC6A17 IQSEC2 CNKSR2 PITPNM3 DLG4 UNC5A
NSG2 HCN2 PCDHGC5 KIF5A SYP RUNDC3A PPP3CA SEPTIN3 KIF1A LMTK3 MTURN GABRG1 PEX5L SYNPR STMN3 DLGAP3 MPPED1 PSD3 MGAT5B PPFIA2 RGS7BP GABRD STX1A SNAP91 SV2A
PLPPR4 CALM3 CTNND2 SCN2B NRXN2 SNAP25 NDRG4 ENC1 MAPK8IP2 NGEF PRKAR1B PGM2L1 NAP1L2 CREG2 PTPN5 SNCB PNMA8A RASGRF1 GALNT9 CNTNAP1 PDYN SCN3B FBXO41 CASKIN1
